Organism: Canis lupus familiaris
Source: Gene Ontology annotations
Aspect: biological process
Evidence codes: IEA electronic annotation

Genes annotated directly (1):
- TSPO (translocator protein): involved in, IEA

Further genes annotated to more specific terms (14):
HDAC4, SIRT6, PARP1, PFKFB1, ATP5IF1, TIGAR, TRIM63, NCOR1, ACTN3, CBFA2T3, NUPR1, FLCN, PPP2CA, PRKACA

GO term: negative regulation of ATP metabolic process
Any process that stops, prevents or reduces the frequency, rate or extent of ATP metabolic process.
Identifier: GO:1903579
Synonyms: down regulation of ATP metabolic process; down regulation of ATP metabolism; down-regulation of ATP metabolic process; down-regulation of ATP metabolism; downregulation of ATP metabolic process; downregulation of ATP metabolism
Parent terms: is a negative regulation of purine nucleotide metabolic process; is a regulation of ATP metabolic process
Regulates: negatively regulates ATP metabolic process
Child terms with annotated genes: negative regulation of glycolytic process (12); negative regulation of ATP biosynthetic process (2)
